# PMC6032173 F3

Organism: Homo sapiens
Source: Enrichr library PFOCR Pathways 2023
Set type: genes read from a pathway figure of a published paper
Resource: https://pfocr.wikipathways.org/

Genes (9):
- CDK5 (cyclin dependent kinase 5)
- CDK7 (cyclin dependent kinase 7)
- CDK9 (cyclin dependent kinase 9)
- DOK1 (docking protein 1)
- PER2 (period circadian regulator 2)
- PPM1B (protein phosphatase, Mg2+/Mn2+ dependent 1B)
- PRDM16 (PR/SET domain 16)
- SIRT1 (sirtuin 1)
- THRAP3 (thyroid hormone receptor associated protein 3)

Study: PMC6032173
